Mistletoe lectin-I
Homo sapiens, miEAA, SM2miR mature

microRNAs (27):
hsa-miR-126-3p, hsa-miR-661, hsa-miR-127-3p, hsa-miR-222-3p, hsa-miR-325, hsa-let-7i-5p, hsa-miR-183-5p, hsa-miR-93-5p, hsa-miR-491-3p, hsa-miR-874-3p, hsa-miR-191-5p, hsa-miR-320a-3p, hsa-miR-135b-5p, hsa-miR-125b-5p, hsa-miR-20b-5p, hsa-miR-760, hsa-miR-331-3p, hsa-miR-135a-5p, hsa-miR-502-5p, hsa-miR-615-3p, hsa-miR-644a, hsa-miR-367-3p, hsa-miR-369-3p, hsa-miR-668-3p, hsa-miR-330-5p,
hsa-miR-10a-5p, hsa-miR-504-5p
